# MAX (MYC associated transcriptional regulator X)

Organism: Homo sapiens
Source: ChEA3 tissue library, upper GI
Content: genes co-expressed with the factor in samples of this tissue

Co-expressed genes (300):
SASH3, SLCO4A1, GAPDHS, RP11-274B21.2, ACTG1P10, ARHGEF25, GPR78, TBC1D3B, PCBP2, FMO2, CYP27B1, OPLAH, C3orf80, KRT8P46, AC068279.3, CSPG4P5, POLDIP2, AC093724.2, IFNWP19, RP11-141C7.2, FAM151A, KRT18P7, BDKRB2, MT1X, SPDYE2,
ZBTB45P2, RNASE7, TRIM17, CYP4F29P, MALL, RP11-250H24.2, HCG4P7, NDUFV2P1, ACTG1P3, RAB1B, TP53TG3D, FAM91A3P, RP11-343C2.9, NLRP3P1, SPINK7, HCG22, TUBA3D, RP11-27I1.4, LMOD1, RP11-50E11.2, CPSF1P1, SIGLEC6, HNRNPA1P7, CSAG3, PDPK2P,
CDRT15P1, AC010547.9, DUXAP8, BEND3P3, ALDH3B2, SYNM, BMS1P3, E2F4, FAM25BP, ZBTB45P1, PLGLB2, RP11-106M3.2, CTC-471F3.5, CDRT15, CALML3, CD101, IGHE, LRRC37A15P, FDPSP7, FAM25A, RP11-55J15.2, CTC-250P20.2, KRT18P60, ZBTB32, RP11-407P15.1,
SPDYE2B, CSNK1A1, RP11-495P10.10, CLCA3P, HPD, RP11-403I13.4, KRT8P47, CTD-2575K13.6, RNF2P1, PCED1B, PTCHD3P1, EIF4BP2, OS9, MYH7, XXBAC-BPG181B23.6, RPL23AP1, SPTLC1P1, CYP4F25P, RP11-346M5.1, RIOX1, SNX18P26, RP11-73B2.6, RP11-100G15.12, NUP210P3, KRT37,
ADAM21, AC027682.1, ZNF705EP, GCSHP3, LDHAL6B, MAL2, RP11-723O4.3, SYT14P1, RP11-262H14.11, TPBGL, XX-FW81066F1.2, FDPS, NBEAP3, AL589743.1, LDC1P, CTD-2547E10.6, DDIT4L, TSSK1B, C1QTNF3-AMACR, RP11-274B21.13, ZBTB45, AC096579.13, CPO, SPDYE18, AGAP13P,
PCBP2P1, RP11-404P21.9, ANKRD20A17P, RP11-236F9.2, CYP19A1, CCDC196, ULK4P2, LA16C-60H5.7, FAM25C, LILRA3, GLUD1P6, AC092835.2, SAA2-SAA4, OR5BK1P, RP11-392E22.5, XXBAC-BPG32J3.20, PRSS51, MYH6, MUC22, GPR79P, NBPF7P, TSSK2, RP11-403P17.5, RP11-453E17.3, MED28P7,
RP11-551L14.8, IGKJ4, PDZK1P1, CATSPERZ, IGKJ1, KRTAP5-2, IGHGP, RP11-69H7.2, KRT3, AL450992.6, TUBA3E, RP11-141C7.5, SAA4, RBBP4P2, UBE2L4, AC018804.6, IGKJ2, RP11-369J21.13, C5orf67, KRT18P34, RP11-690I21.3, RP11-885B4.2, CLDN34, CTB-75G16.1, RP11-303G3.6,
BMS1P7, AC010642.2, IFITM4P, CH17-478G19.2, LGALS9B, RP5-1173I20.1, ACOT6, VWFP1, AQP2, HMCN2, MT1DP, OR5BA1P, ORM1, TRGV4, RP11-702H23.2, RP11-403I13.9, OR7E28P, RP3-511B24.5, DEFB109B, RP11-84A14.6, TRGV2, TTN, RP11-403F21.4, AC012501.3, BP-21264C1.1,
RNY4P13, AP005242.1, CACNA1S, RP11-23J9.7, AC131097.4, SIGLEC22P, NUS1P2, OR1H1P, PGBD4P3, RP11-1221G12.2, PPP1R2P1, CTD-2285G11.1, DPPA2P4, TRBV27, AC007272.3, NRN1L, KCNK4, RP11-192N10.2, MYOT, WHR1B, HHATL, PRR13P1, CYP4A26P, OR2C3, AC003958.1,
KRT41P, MYBPC1, TRGV5, CTD-2331H12.5, RP3-465N24.5, AP002884.2, ANTXRLP1, BP-2171C21.2, RP11-23J9.6, RP11-1036E20.7, RAB40AL, RP11-58C22.1, IMPA1P1, OR8T1P, TTC36, PPP1R2, PYY2, IL9RP3, ANTXRL, MAFIP, AC004381.8, NBPF5P, RP11-15B24.3, IDO1, FAM90A12,
RNASE2, AC073464.7, BLID, TRGV1, RP11-157L3.6, RP11-119D9.4, ENPP7P4, OR6E1P, RBMY2BP, C3orf85, CYP4F23P, CICP16, HSD3BP5, RP11-618P13.1, TMSB4XP6, RP11-65N13.6, ST3GAL1P1, ACSM5, CTD-2313N18.7, AC007389.1, GRIFIN, TRGV3, MRPS6P2, UHRF2P1, PKD1L3,
SFTA3, PARP4P3, OOSP1, UBE2L2, AC114737.3, RP11-119F19.4, REG3G, ANKRD18CP, CSPG4P13, DPYS, OR52V1P, FGL1, RP11-645C24.4, RP11-193F5.4, RP11-96A1.4, RAET1G, RP11-81A22.5, GS1-259H13.13, AC144568.4, RP11-848G14.2, SPATA20P1, OR5BT1P, MAGEB17, RBMY2CP, RBMY2DP
